Gene list: Ridged nails
Species: Homo sapiens
Database: Enrichr library DisGeNET
Set type: genes associated with a disease
Resource: https://www.disgenet.org

Genes (16):
ATP2A2, CTSK, DKC1, EFNB1, FERMT1, FOXN1, IKBKG, KRT14, KRT5, LMX1B, MSX1, SLC39A4, TERC, TERT, TINF2, WNT10A
